tRNA(Phe) (7-(3-amino-3-carboxypropyl)wyosine37-C2)-hydroxylase activity
Gallus gallus, Gene Ontology annotations

Catalysis of the reaction: 2-oxoglutarate + O2 + 7-[(3S)-(3-amino-3-carboxypropyl)]-wyosine37 in tRNAPhe = succinate + carbon dioxide + 7-(2-hydroxy-3-amino-3-carboxypropyl)-wyosine37 in tRNAPhe.

Identifier: GO:0102524
Synonyms: tRNAPhe (7-(3-amino-3-carboxypropyl)wyosine37-C2)-hydroxylase activity
Parent terms: is a 2-oxoglutarate-dependent dioxygenase activity; is a catalytic activity, acting on a tRNA
Aspect: molecular function
Evidence codes: IBA biological aspect of ancestor; IEA electronic annotation; ISS sequence or structural similarity

Genes annotated directly (1):
- TYW5 (tRNA-yW synthesizing protein 5): enables, IEA; IBA; ISS
